# positive regulation of mitochondrial translation

Organism: Candida albicans SC5314
Source: Gene Ontology annotations
Aspect: biological process
Evidence codes: IBA biological aspect of ancestor

Any process that activates or increases the frequency, rate or extent of the chemical reactions and pathways resulting in the formation of proteins by the translation of mRNA in a mitochondrion.

Genes annotated directly (1):
- CAALFM_C302290WA (uncharacterized protein): involved in, IBA

Identifier: GO:0070131
Synonyms: positive regulation of mitochondrial protein anabolism; positive regulation of mitochondrial protein biosynthesis; positive regulation of mitochondrial protein formation; positive regulation of mitochondrial protein synthesis
Parent terms: is a positive regulation of translation; is a regulation of mitochondrial translation
Regulates: positively regulates mitochondrial translation
